Organism: Mus musculus
Source: miEAA, GO Annotations indirect mature

microRNAs (17):
mmu-let-7b-5p mmu-miR-129-5p mmu-miR-136-5p mmu-miR-155-5p mmu-miR-223-3p mmu-miR-24-3p mmu-miR-3097-5p mmu-miR-3110-5p mmu-miR-329-3p mmu-miR-342-3p mmu-miR-362-3p mmu-miR-425-5p mmu-miR-466f-3p mmu-miR-466i-3p mmu-miR-466l-3p mmu-miR-5125 mmu-miR-7b-5p

microRNA set: histone H3K9 demethylase activity (GO:0032454)
